# clozapine

Organism: Homo sapiens
Source: Harmonizome dataset GAD Gene-Disease Associations
Set type: disease
Association: gene-disease associations curated from genetic association studies
Measurement: genetic association by data aggregation from genome-wide association and other genetic association studies

A benzodiazepine that is 5H-dibenzo[b,e][1,4]diazepine substituted by a chloro group at position 8 and a 4-methylpiperazin-1-yl group at position 11. It is a second generation antipsychotic used in the treatment of psychiatric disorders like schizophrenia. (Chemical Entities of Biological Interest Ontology, CHEBI_3766)

Genes (12):
KIRREL3, CYP3A7, ABCB1, CYP2D6, PPARD, CYP2B6, CYP2C9, CYP1A2, CYP2C19, CYP3A5, PRKAR2B, CDH13
